GO term: extrinsic component of mitochondrial inner membrane
Species: Arabidopsis thaliana
Database: Gene Ontology annotations
Description: The component of mitochondrial inner membrane consisting of gene products and protein complexes that are loosely bound to one of its surfaces, but not integrated into the hydrophobic region.
Identifier: GO:0031314
Parent terms: is a extrinsic component of organelle membrane; part of mitochondrial inner membrane
Aspect: cellular component
Evidence codes: IDA direct assay; IEA electronic annotation

Genes annotated directly (1):
- NDB2 (NAD(P)H dehydrogenase B2): located in, IDA PMID:16258072

Genes annotated directly: located in, IEA (4):
AT2G03690, AT3G24200, AT5G57300, COQ3
